ZNF700 (zinc finger protein 700)
Homo sapiens, ChEA3, Enrichr query co-occurrence library

Content: the 300 genes that most often appear with the factor in gene lists submitted for enrichment analysis

Co-occurring genes (299):
EGR1, ZNF83, ZNF91, COLEC11, ZNF763, DMTF1, ZNF439, ZNF266, HOOK2, NCOA3, CTDSP2, HNRNPU, ZNF440, NKTR, ZNF823, ZNF44, ZNF302, ZNF441, PXDN, OGT, TTC14, KLF6, BHLHE40, LCOR, PNISR,
FEM1C, SERPINB8, TRAF3, MCM2, ZNF627, GNPDA1, ZNF493, ZNF680, LRIG1, CLK4, BTAF1, N4BP2L2, CCDC14, ITM2C, RESF1, BCLAF1, LUC7L3, ZNF14, HHAT, ZNF136, ZNF260, ATOSA, EFNA2, SMIM29, CHD9,
ZNF160, PDPK1, MAP3K1, HECA, PKN1, BCL11A, NFKBIZ, ZNF514, ZNF107, ZNF12, ZNF615, ZNF224, ZNF594, ZNF518A, EPRS1, MALAT1, ZNF558, TXNIP, ARGLU1, N4BP2, PRKCSH, CREBZF, XRN1, ZBED5, AHNAK,
PTBP2, TIA1, SGK1, ZNF331, ZNF443, BAZ2B, AHSA2P, KHDC4, ZNF506, ZNF117, ZNF227, ZNF529, ZNF791, ZNF600, ANKRD10, RBM6, PNN, FOS, FAM13B, TCF7L2, ZNF432, ZNF559, HNRNPA2B1, WSB1, ID3,
ZNF254, ZNF195, KLF12, POLR1G, NIPBL, SLC38A2, ZNF789, ZMYM2, MBNL1, OSER1, DDX17, CEMIP2, FRYL, NLRP6, EPM2AIP1, JMJD1C, GOLGA8A, ZNF420, ZNF616, LENG8, NEAT1, RBM25, ZNF644, AKAP9, KRCC1,
DDIT4, ZNF189, ZNF33B, TP53INP1, DDR2, FOSB, PRP4K, JAK2, ZNF43, BTG2, PPP1R15A, ZNF84, JUN, ATM, CSAD, ADD3, FHIP2A, ZNF451, ZNF708, IVNS1ABP, CADPS2, ZNF253, ZNF563, ZNF267, THBS1,
MBNL2, ZNF606, ZNF268, ZNF844, RCOR3, PRNP, AURKB, DEK, ANKRD12, ZNF124, PLPPR3, CFLAR, MELTF, HOOK3, PCDHB16, JUNB, CASP8, KMT2C, CEP135, ITGB1, PHIP, ARID5B, SREK1, SCAF11, ZNF226,
MIS18BP1, SAMD9, ZNF682, STK17B, ZNF33A, CSRNP1, RNF213, CHD6, ZNF433, ZNF100, FNDC3A, SENP7, CHD1, SMCHD1, RSRP1, ZNF320, ZNF69, ZNF430, FOXN2, FNDC3B, BAZ1A, ZNF37A, NABP1, PCF11, RFX7,
RPS6KA3, RAPGEF6, ARRDC3, SRCAP, ACAP2, ZNF675, NPAT, NAMPT, SLC4A7, TLE4, ZNF93, ANKRD44, NR4A2, ZFP62, ZNF180, STAT1, AHCTF1, FNBP4, ZNF431, ZNF347, ZNF544, DUSP6, FNIP1, ATAD2B, LMO7,
ZNF567, CDKN1A, TRAF5, PIGU, IER2, EIF4A2, SCML1, DST, RNPC3, RHOB, TUT7, LNPEP, PJA2, CREBRF, ZNF564, DNAJB14, ZSCAN18, BIRC3, CENATAC, RBM39, HOOK1, ZNF292, USP1, ID2, ARID4B,
ABCB1, FBXO11, ZNF655, ZNF274, ZNF568, MDM4, PTGS2, ABCA1, KLF3, MLF2, B3GNT2, ZFYVE16, ZNF766, ZNF92, IFI6, GOLGA8B, RGS18, TIPARP, NEMP1, PGF, KLHL24, ZNF845, DENND1B, NIBAN1, HMGB1,
INTS6L, DPYSL2, ZFC3H1, IFRD1, PIK3R1, ERBIN, PIBF1, PAXBP1, OGA, ZNF75A, ZNF816, GADD45B, RGS2, CNTRL, MACF1, FOXP1, RBM5, XAF1, NIN, ARHGEF3, SLF2, HMGCS1, ZNF140, ZNF681
